Organism: Rattus norvegicus
Source: Alliance of Genome Resources disease annotations
Evidence codes: IEA electronic annotation; IEP expression pattern

Associated genes (10):
- Chd2 (chromodomain helicase DNA binding protein 2): implicated via orthology, IEA based on chd2 (Dre)
- Fmr1 (fragile X messenger ribonucleoprotein 1): marker, IEP PMID:23831253
- Robo1 (roundabout guidance receptor 1): implicated via orthology, IEA based on robo1 (Dme)
- Robo2 (roundabout guidance receptor 2): implicated via orthology, IEA based on robo1 (Dme)
- Robo3 (roundabout guidance receptor 3): implicated via orthology, IEA based on robo1 (Dme)
- Slc25a10 (solute carrier family 25 member 10): implicated via orthology, IEA based on DIC1 (Sce)
- Slc6a1 (solute carrier family 6 member 1): implicated via orthology, IEA based on SLC6A1 (Hsa)
- Tbc1d24 (TBC1 domain family, member 24): implicated via orthology, IEA based on TBC1D24 (Hsa)
- Vars1 (valyl-tRNA synthetase 1): implicated via orthology, IEA based on VAS1 (Sce)
- Vars2 (valyl-tRNA synthetase 2, mitochondrial): implicated via orthology, IEA based on VAS1 (Sce)

Disease: myoclonic-atonic epilepsy
An generalized epilepsy characterized by onset of multiple seizure types in the first few years of life and associated with poor prognosis. Affected individuals have cognitive regression and intellectual disability and that has material basis in heterozygous mutation in the SLC6A1 gene on chromosome 3p25.
Identifier: DOID:0060475
Synonyms: childhood onset epileptic encephalopathy; early life seizures; early onset epileptic encephalopathy; EEOC; ELS; EPILEPSY WITH MYOCLONIC ATONIC SEIZURES
Parent terms: is a autosomal dominant disease; is a visual epilepsy; is a Myoclonic Epilepsies; is a Idiopathic Generalized Epilepsy
